GO term: glutamate-tRNA(Gln) ligase activity
Species: Danio rerio
Database: Gene Ontology annotations
Description: Catalysis of the reaction: tRNA(Glx) + L-glutamate + ATP = glutamyl-tRNA(Glx) + diphosphate + AMP.
Identifier: GO:0050561
Synonyms: glutamate-tRNAGln ligase activity
Parent terms: is a aminoacyl-tRNA ligase activity
Aspect: molecular function
Evidence codes: IEA electronic annotation; ISS sequence or structural similarity

Genes annotated directly (1):
- ears2 (glutamyl-tRNA synthetase 2, mitochondrial): enables, IEA; ISS
